Organism: Homo sapiens
Source: CellMarker 2.0 (part 5 of 9)
Tissue: Fetal kidney
Condition: normal

Marker genes, continued:
- LZTFL1: single-cell sequencing (PMID 30093597)
- M6PR: single-cell sequencing (PMID 30093597)
- MACF1: single-cell sequencing (PMID 30093597)
- MACROH2A1: reported as H2AFY; single-cell sequencing (PMID 30093597)
- MAD1L1: single-cell sequencing (PMID 30093597)
- MAEA: single-cell sequencing (PMID 30093597)
- MAF1: single-cell sequencing (PMID 30093597)
- MAFF: single-cell sequencing (PMID 30093597)
- MAGED2: single-cell sequencing (PMID 30093597)
- MAGEH1: single-cell sequencing (PMID 30093597)
- MAGOH: single-cell sequencing (PMID 30093597)
- MAGT1: single-cell sequencing (PMID 30093597)
- MALT1: single-cell sequencing (PMID 30093597)
- MAN1A2: single-cell sequencing (PMID 30093597)
- MANF: single-cell sequencing (PMID 30093597)
- MAP1LC3A: single-cell sequencing (PMID 30093597)
- MAP1LC3B: single-cell sequencing (PMID 30093597)
- MAP1LC3B2 (microtubule associated protein 1 light chain 3 beta 2): single-cell sequencing (PMID 30093597)
- MAP2K1: single-cell sequencing (PMID 30093597)
- MAP2K2: single-cell sequencing (PMID 30093597)
- MAP2K3: single-cell sequencing (PMID 30093597)
- MAP2K5: single-cell sequencing (PMID 30093597)
- MAP2K7: single-cell sequencing (PMID 30093597)
- MAP3K11: single-cell sequencing (PMID 30093597)
- MAP3K2: single-cell sequencing (PMID 30093597)
- MAP3K8: single-cell sequencing (PMID 30093597)
- MAP4K1: single-cell sequencing (PMID 30093597)
- MAP4K5: single-cell sequencing (PMID 30093597)
- MAP7D1: single-cell sequencing (PMID 30093597)
- MAPK1: single-cell sequencing (PMID 30093597)
- MAPK13 (mitogen-activated protein kinase 13): single-cell sequencing (PMID 30093597)
- MAPK1IP1L: single-cell sequencing (PMID 30093597)
- MAPK3: single-cell sequencing (PMID 30093597)
- MAPK8 (mitogen-activated protein kinase 8): single-cell sequencing (PMID 30093597)
- MAPKAP1: single-cell sequencing (PMID 30093597)
- MAPKAPK3: single-cell sequencing (PMID 30093597)
- MAPKAPK5: single-cell sequencing (PMID 30093597)
- MAPKAPK5-AS1: single-cell sequencing (PMID 30093597)
- MAPRE1: single-cell sequencing (PMID 30093597)
- MAPRE2: single-cell sequencing (PMID 30093597)
- MARF1: reported as KIAA0430; single-cell sequencing (PMID 30093597)
- MARK3: single-cell sequencing (PMID 30093597)
- MASTL (microtubule associated serine/threonine kinase like): single-cell sequencing (PMID 30093597)
- MAT2B: single-cell sequencing (PMID 30093597)
- MATK: single-cell sequencing (PMID 30093597)
- MATN2 (matrilin 2): single-cell sequencing (PMID 30093597)
- MAX: single-cell sequencing (PMID 30093597)
- MAZ: single-cell sequencing (PMID 30093597)
- MBD2: single-cell sequencing (PMID 30093597)
- MBD4: single-cell sequencing (PMID 30093597)
- MBD5: single-cell sequencing (PMID 30093597)
- MBLAC2: single-cell sequencing (PMID 30093597)
- MBNL1: single-cell sequencing (PMID 30093597)
- MBP: single-cell sequencing (PMID 30093597)
- MBTPS1: single-cell sequencing (PMID 30093597)
- MCAM: single-cell sequencing (PMID 30093597)
- MCCC2: single-cell sequencing (PMID 30093597)
- MCEE: single-cell sequencing (PMID 30093597)
- MCL1: single-cell sequencing (PMID 30093597)
- MCM3: single-cell sequencing (PMID 30093597)
- MCM5: single-cell sequencing (PMID 30093597)
- MCM6: single-cell sequencing (PMID 30093597)
- MCMBP: single-cell sequencing (PMID 30093597)
- MCPH1: single-cell sequencing (PMID 30093597)
- MCRIP1: reported as FAM195B; single-cell sequencing (PMID 30093597)
- MCRS1: single-cell sequencing (PMID 30093597)
- MCTP2: single-cell sequencing (PMID 30093597)
- MCTS1: single-cell sequencing (PMID 30093597)
- MCUB: reported as CCDC109B; single-cell sequencing (PMID 30093597)
- MDFIC: single-cell sequencing (PMID 30093597)
- MDH1: single-cell sequencing (PMID 30093597)
- MDH2: single-cell sequencing (PMID 30093597)
- MDM2: single-cell sequencing (PMID 30093597)
- MDM4: single-cell sequencing (PMID 30093597)
- MDN1 (midasin AAA ATPase 1): single-cell sequencing (PMID 30093597)
- ME2: single-cell sequencing (PMID 30093597)
- MEA1: single-cell sequencing (PMID 30093597)
- MEAF6: single-cell sequencing (PMID 30093597)
- MECP2: single-cell sequencing (PMID 30093597)
- MED1: single-cell sequencing (PMID 30093597)
- MED10: single-cell sequencing (PMID 30093597)
- MED17: single-cell sequencing (PMID 30093597)
- MED19: single-cell sequencing (PMID 30093597)
- MED23 (mediator complex subunit 23): single-cell sequencing (PMID 30093597)
- MED24: single-cell sequencing (PMID 30093597)
- MED26: single-cell sequencing (PMID 30093597)
- MED28: single-cell sequencing (PMID 30093597)
- MED30: single-cell sequencing (PMID 30093597)
- MED4: single-cell sequencing (PMID 30093597)
- MED6: single-cell sequencing (PMID 30093597)
- MED7: single-cell sequencing (PMID 30093597)
- MEI1: single-cell sequencing (PMID 30093597)
- MESD: reported as MESDC2; single-cell sequencing (PMID 30093597)
- METAP1: single-cell sequencing (PMID 30093597)
- METAP1D: single-cell sequencing (PMID 30093597)
- METAP2: single-cell sequencing (PMID 30093597)
- METRNL: single-cell sequencing (PMID 30093597)
- METTL13: single-cell sequencing (PMID 30093597)
- METTL15: single-cell sequencing (PMID 30093597)
- METTL16: single-cell sequencing (PMID 30093597)
- METTL21A: single-cell sequencing (PMID 30093597)
- METTL23: single-cell sequencing (PMID 30093597)
- METTL26 (methyltransferase like 26): reported as C16orf13; single-cell sequencing (PMID 30093597)
- METTL5: single-cell sequencing (PMID 30093597)
- METTL9: single-cell sequencing (PMID 30093597)
- MEX3C: single-cell sequencing (PMID 30093597)
- MFAP1: single-cell sequencing (PMID 30093597)
- MFF: single-cell sequencing (PMID 30093597)
- MFNG: single-cell sequencing (PMID 30093597)
- MGAT1: single-cell sequencing (PMID 30093597)
- MGAT2: single-cell sequencing (PMID 30093597)
- MGAT4A: single-cell sequencing (PMID 30093597)
- MGMT: single-cell sequencing (PMID 30093597)
- MGRN1: single-cell sequencing (PMID 30093597)
- MIA2: reported as CTAGE5; single-cell sequencing (PMID 30093597)
- MIA3: single-cell sequencing (PMID 30093597)
- MIATNB: single-cell sequencing (PMID 30093597)
- MIB2: single-cell sequencing (PMID 30093597)
- MICAL2: single-cell sequencing (PMID 30093597)
- MICALL1: single-cell sequencing (PMID 30093597)
- MICB: single-cell sequencing (PMID 30093597)
- MICOS10: reported as MINOS1; single-cell sequencing (PMID 30093597)
- MICOS13: reported as C19orf70; single-cell sequencing (PMID 30093597)
- MICU2 (mitochondrial calcium uptake 2): single-cell sequencing (PMID 30093597)
- MIDEAS: reported as ELMSAN1; single-cell sequencing (PMID 30093597)
- MIDN: single-cell sequencing (PMID 30093597)
- MIEN1: single-cell sequencing (PMID 30093597)
- MIER1: single-cell sequencing (PMID 30093597)
- MIF: single-cell sequencing (PMID 30093597)
- MIF-AS1: single-cell sequencing (PMID 30093597)
- MIF4GD: single-cell sequencing (PMID 30093597)
- MIR181A1HG: single-cell sequencing (PMID 30093597)
- MIR3142HG (MIR3142 host gene): single-cell sequencing (PMID 30093597)
- MIR570HG: single-cell sequencing (PMID 30093597)
- MIS18BP1: single-cell sequencing (PMID 30093597)
- MITD1: single-cell sequencing (PMID 30093597)
- MKNK2: single-cell sequencing (PMID 30093597)
- MKRN1: single-cell sequencing (PMID 30093597)
- MKRN2: single-cell sequencing (PMID 30093597)
- MLC1: single-cell sequencing (PMID 30093597)
- MLF2: single-cell sequencing (PMID 30093597)
- MLLT3: single-cell sequencing (PMID 30093597)
- MLLT6: single-cell sequencing (PMID 30093597)
- MMADHC: single-cell sequencing (PMID 30093597)
- MMP23B: single-cell sequencing (PMID 30093597)
- MMP24OS: reported as MMP24-AS1; single-cell sequencing (PMID 30093597)
- MMP25-AS1: single-cell sequencing (PMID 30093597)
- MMP9: single-cell sequencing (PMID 30093597)
- MNAT1: single-cell sequencing (PMID 30093597)
- MOAP1 (modulator of apoptosis 1): single-cell sequencing (PMID 30093597)
- MOB1A: single-cell sequencing (PMID 30093597)
- MOB2: single-cell sequencing (PMID 30093597)
- MOB3A: single-cell sequencing (PMID 30093597)
- MOB4 (MOB family member 4, phocein): single-cell sequencing (PMID 30093597)
- MOGS: single-cell sequencing (PMID 30093597)
- MORC3: single-cell sequencing (PMID 30093597)
- MORF4L1: single-cell sequencing (PMID 30093597)
- MORF4L2: single-cell sequencing (PMID 30093597)
- MPC1: single-cell sequencing (PMID 30093597)
- MPC2: single-cell sequencing (PMID 30093597)
- MPG: single-cell sequencing (PMID 30093597)
- MPHOSPH6: reported as MPP6; single-cell sequencing (PMID 30093597)
- MPHOSPH8: single-cell sequencing (PMID 30093597)
- MPHOSPH9: single-cell sequencing (PMID 30093597)
- MPLKIP: single-cell sequencing (PMID 30093597)
- MPRIP (myosin phosphatase Rho interacting protein): single-cell sequencing (PMID 30093597)
- MPST: single-cell sequencing (PMID 30093597)
- MPV17L: single-cell sequencing (PMID 30093597)
- MREG (melanoregulin): single-cell sequencing (PMID 30093597)
- MRFAP1: single-cell sequencing (PMID 30093597)
- MRM3: reported as RNMTL1; single-cell sequencing (PMID 30093597)
- MRPL1: single-cell sequencing (PMID 30093597)
- MRPL10: single-cell sequencing (PMID 30093597)
- MRPL11: single-cell sequencing (PMID 30093597)
- MRPL12: single-cell sequencing (PMID 30093597)
- MRPL13: single-cell sequencing (PMID 30093597)
- MRPL14: single-cell sequencing (PMID 30093597)
- MRPL19: single-cell sequencing (PMID 30093597)
- MRPL20: single-cell sequencing (PMID 30093597)
- MRPL21: single-cell sequencing (PMID 30093597)
- MRPL23: single-cell sequencing (PMID 30093597)
- MRPL24: single-cell sequencing (PMID 30093597)
- MRPL27: single-cell sequencing (PMID 30093597)
- MRPL28: single-cell sequencing (PMID 30093597)
- MRPL3: single-cell sequencing (PMID 30093597)
- MRPL32: single-cell sequencing (PMID 30093597)
- MRPL33: single-cell sequencing (PMID 30093597)
- MRPL34: single-cell sequencing (PMID 30093597)
- MRPL36: single-cell sequencing (PMID 30093597)
- MRPL37 (mitochondrial ribosomal protein L37): single-cell sequencing (PMID 30093597)
- MRPL39: single-cell sequencing (PMID 30093597)
- MRPL40: single-cell sequencing (PMID 30093597)
- MRPL43: single-cell sequencing (PMID 30093597)
- MRPL44: single-cell sequencing (PMID 30093597)
- MRPL47: single-cell sequencing (PMID 30093597)
- MRPL48 (mitochondrial ribosomal protein L48): single-cell sequencing (PMID 30093597)
- MRPL49: single-cell sequencing (PMID 30093597)
- MRPL51: single-cell sequencing (PMID 30093597)
- MRPL52: single-cell sequencing (PMID 30093597)
- MRPL53: single-cell sequencing (PMID 30093597)
- MRPL54: single-cell sequencing (PMID 30093597)
- MRPL57: single-cell sequencing (PMID 30093597)
- MRPL58: reported as ICT1; single-cell sequencing (PMID 30093597)
- MRPL9: single-cell sequencing (PMID 30093597)
- MRPS11: single-cell sequencing (PMID 30093597)
- MRPS12: single-cell sequencing (PMID 30093597)
- MRPS15: single-cell sequencing (PMID 30093597)
- MRPS17 (mitochondrial ribosomal protein S17): single-cell sequencing (PMID 30093597)
- MRPS18A: single-cell sequencing (PMID 30093597)
- MRPS2: single-cell sequencing (PMID 30093597)
- MRPS21: single-cell sequencing (PMID 30093597)
- MRPS27: single-cell sequencing (PMID 30093597)
- MRPS30: single-cell sequencing (PMID 30093597)
- MRPS31: single-cell sequencing (PMID 30093597)
- MRPS33 (mitochondrial ribosomal protein S33): single-cell sequencing (PMID 30093597)
- MRPS34: single-cell sequencing (PMID 30093597)
- MRPS35: single-cell sequencing (PMID 30093597)
- MRPS5: single-cell sequencing (PMID 30093597)
- MRPS6: single-cell sequencing (PMID 30093597)
- MRPS7: single-cell sequencing (PMID 30093597)
- MRPS9: single-cell sequencing (PMID 30093597)
- MSH2: single-cell sequencing (PMID 30093597)
- MSN (moesin): single-cell sequencing (PMID 30093597)
- MT-ATP6: single-cell sequencing (PMID 30093597)
- MT-CO1: single-cell sequencing (PMID 30093597)
- MT-CO3: single-cell sequencing (PMID 30093597)
- MT-CYB: single-cell sequencing (PMID 30093597)
- MT-ND1: single-cell sequencing (PMID 30093597)
- MT-ND2: single-cell sequencing (PMID 30093597)
- MT-ND3: single-cell sequencing (PMID 30093597)
- MT-ND4: single-cell sequencing (PMID 30093597)
- MT-ND4L: single-cell sequencing (PMID 30093597)
- MT-ND5: single-cell sequencing (PMID 30093597)
- MT-ND6: single-cell sequencing (PMID 30093597)
- MT1X: single-cell sequencing (PMID 30093597)
- MT2A: single-cell sequencing (PMID 30093597)
- MTA1: single-cell sequencing (PMID 30093597)
- MTAP: single-cell sequencing (PMID 30093597)
- MTCH1: single-cell sequencing (PMID 30093597)
- MTCH2: single-cell sequencing (PMID 30093597)
- MTCO2P12: reported as MT-CO2; single-cell sequencing (PMID 30093597)
- MTDH: single-cell sequencing (PMID 30093597)
- MTERF2: single-cell sequencing (PMID 30093597)
- MTERF4: single-cell sequencing (PMID 30093597)
- MTF2: single-cell sequencing (PMID 30093597)
- MTFP1: single-cell sequencing (PMID 30093597)
- MTG1: single-cell sequencing (PMID 30093597)
- MTHFS: single-cell sequencing (PMID 30093597)
- MTMR2 (myotubularin related protein 2): single-cell sequencing (PMID 30093597)
- MTMR6: single-cell sequencing (PMID 30093597)
- MTMR9: single-cell sequencing (PMID 30093597)
- MTPN: single-cell sequencing (PMID 30093597)
- MTREX: reported as SKIV2L2; single-cell sequencing (PMID 30093597)
- MTRF1L: single-cell sequencing (PMID 30093597)
- MTRNR2L12: single-cell sequencing (PMID 30093597)
- MTRNR2L8: single-cell sequencing (PMID 30093597)
- MTSS1: single-cell sequencing (PMID 30093597)
- MTX1: single-cell sequencing (PMID 30093597)
- MUTYH: single-cell sequencing (PMID 30093597)
- MVD: single-cell sequencing (PMID 30093597)
- MVK: single-cell sequencing (PMID 30093597)
- MXD4: single-cell sequencing (PMID 30093597)
- MXRA7: single-cell sequencing (PMID 30093597)
- MYBL1: single-cell sequencing (PMID 30093597)
- MYC (MYC proto-oncogene, bHLH transcription factor): single-cell sequencing (PMID 30093597)
- MYCBP2: single-cell sequencing (PMID 30093597)
- MYDGF (myeloid derived growth factor): single-cell sequencing (PMID 30093597)
- MYH9: single-cell sequencing (PMID 30093597)
- MYL12A: single-cell sequencing (PMID 30093597)
- MYL12B (myosin light chain 12B): single-cell sequencing (PMID 30093597)
- MYL6: single-cell sequencing (PMID 30093597)
- MYLIP: single-cell sequencing (PMID 30093597)
- MYNN: single-cell sequencing (PMID 30093597)
- MYO1F: single-cell sequencing (PMID 30093597)
- MYO1G: single-cell sequencing (PMID 30093597)
- MYOM2: single-cell sequencing (PMID 30093597)
- MZT1: single-cell sequencing (PMID 30093597)
- MZT2A: single-cell sequencing (PMID 30093597)
- MZT2B: single-cell sequencing (PMID 30093597)
- N4BP1: single-cell sequencing (PMID 30093597)
- N4BP2: single-cell sequencing (PMID 30093597)
- N4BP2L1 (NEDD4 binding protein 2 like 1): single-cell sequencing (PMID 30093597)
- N4BP2L2: single-cell sequencing (PMID 30093597)
- N4BP3: single-cell sequencing (PMID 30093597)
- NAA10: single-cell sequencing (PMID 30093597)
- NAA15 (N-alpha-acetyltransferase 15, NatA auxiliary subunit): single-cell sequencing (PMID 30093597)
- NAA30: single-cell sequencing (PMID 30093597)
- NAA38: single-cell sequencing (PMID 30093597)
- NAA50: single-cell sequencing (PMID 30093597)
- NAA60: single-cell sequencing (PMID 30093597)
- NAAA: single-cell sequencing (PMID 30093597)
- NAALADL1: single-cell sequencing (PMID 30093597)
- NABP2: single-cell sequencing (PMID 30093597)
- NACA: single-cell sequencing (PMID 30093597)
- NACA2: single-cell sequencing (PMID 30093597)
- NADK: single-cell sequencing (PMID 30093597)
- NAE1: single-cell sequencing (PMID 30093597)
- NAMPT (nicotinamide phosphoribosyltransferase): single-cell sequencing (PMID 30093597)
- NAP1L1: single-cell sequencing (PMID 30093597)
- NAP1L4: single-cell sequencing (PMID 30093597)
- NAP1L5: single-cell sequencing (PMID 30093597)
- NAP1L6P: reported as NAP1L6; single-cell sequencing (PMID 30093597)
- NAPA: single-cell sequencing (PMID 30093597)
- NARF (nuclear prelamin A recognition factor): single-cell sequencing (PMID 30093597)
- NARS1: reported as NARS; single-cell sequencing (PMID 30093597)
- NASP: single-cell sequencing (PMID 30093597)
- NAXE (NAD(P)HX epimerase): reported as APOA1BP; single-cell sequencing (PMID 30093597)
- NBDY: reported as LINC01420; single-cell sequencing (PMID 30093597)
- NBEAL1: single-cell sequencing (PMID 30093597)
- NBN (nibrin): single-cell sequencing (PMID 30093597)
- NBPF12: single-cell sequencing (PMID 30093597)
- NBR1: single-cell sequencing (PMID 30093597)
- NCALD: single-cell sequencing (PMID 30093597)
- NCAM1: single-cell sequencing (PMID 30093597)
- NCAPD3: single-cell sequencing (PMID 30093597)
- NCAPH2: single-cell sequencing (PMID 30093597)
- NCBP2: single-cell sequencing (PMID 30093597)
- NCBP3: single-cell sequencing (PMID 30093597)
- NCK1: single-cell sequencing (PMID 30093597)
- NCKAP1L (NCK associated protein 1 like): single-cell sequencing (PMID 30093597)
- NCOA1: single-cell sequencing (PMID 30093597)
- NCOA4: single-cell sequencing (PMID 30093597)
- NCOA7: single-cell sequencing (PMID 30093597)
- NCOR1: single-cell sequencing (PMID 30093597)
- NCR1 (natural cytotoxicity triggering receptor 1): single-cell sequencing (PMID 30093597)
- NCR3: single-cell sequencing (PMID 30093597)
- NDFIP1: single-cell sequencing (PMID 30093597)
- NDUFA1: single-cell sequencing (PMID 30093597)
- NDUFA10: single-cell sequencing (PMID 30093597)
- NDUFA11: single-cell sequencing (PMID 30093597)
- NDUFA12: single-cell sequencing (PMID 30093597)
- NDUFA13: single-cell sequencing (PMID 30093597)
- NDUFA2: single-cell sequencing (PMID 30093597)
- NDUFA3: single-cell sequencing (PMID 30093597)
- NDUFA5: single-cell sequencing (PMID 30093597)
- NDUFA6: single-cell sequencing (PMID 30093597)
- NDUFA7: single-cell sequencing (PMID 30093597)
- NDUFA9: single-cell sequencing (PMID 30093597)
- NDUFAB1: single-cell sequencing (PMID 30093597)
- NDUFAF2: single-cell sequencing (PMID 30093597)
- NDUFAF3: single-cell sequencing (PMID 30093597)
- NDUFAF8: reported as C17orf89; single-cell sequencing (PMID 30093597)
- NDUFB1: single-cell sequencing (PMID 30093597)
- NDUFB10: single-cell sequencing (PMID 30093597)
- NDUFB11: single-cell sequencing (PMID 30093597)
- NDUFB2: single-cell sequencing (PMID 30093597)
- NDUFB3: single-cell sequencing (PMID 30093597)
- NDUFB4: single-cell sequencing (PMID 30093597)
- NDUFB5: single-cell sequencing (PMID 30093597)
- NDUFB6: single-cell sequencing (PMID 30093597)
- NDUFB7: single-cell sequencing (PMID 30093597)
- NDUFB8: single-cell sequencing (PMID 30093597)
- NDUFB9: single-cell sequencing (PMID 30093597)
- NDUFC2: single-cell sequencing (PMID 30093597)
- NDUFS2: single-cell sequencing (PMID 30093597)
- NDUFS3: single-cell sequencing (PMID 30093597)
- NDUFS4: single-cell sequencing (PMID 30093597)
- NDUFS5: single-cell sequencing (PMID 30093597)
- NDUFS6: single-cell sequencing (PMID 30093597)
- NDUFS7: single-cell sequencing (PMID 30093597)
- NDUFS8: single-cell sequencing (PMID 30093597)
- NDUFV1: single-cell sequencing (PMID 30093597)
- NDUFV2: single-cell sequencing (PMID 30093597)
- NEAT1: single-cell sequencing (PMID 30093597)
- NEB: single-cell sequencing (PMID 30093597)
- NECAB3: single-cell sequencing (PMID 30093597)
- NECAP1: single-cell sequencing (PMID 30093597)
- NECAP2: single-cell sequencing (PMID 30093597)
- NEDD1: single-cell sequencing (PMID 30093597)
- NEDD8: single-cell sequencing (PMID 30093597)
- NEDD9: single-cell sequencing (PMID 30093597)
- NEIL3: single-cell sequencing (PMID 30093597)
- NEK7: single-cell sequencing (PMID 30093597)
- NELFB: single-cell sequencing (PMID 30093597)
- NELFCD: single-cell sequencing (PMID 30093597)
- NELFE: single-cell sequencing (PMID 30093597)
- NEMF: single-cell sequencing (PMID 30093597)
- NEMP2: single-cell sequencing (PMID 30093597)
- NEO1: single-cell sequencing (PMID 30093597)
- NFAT5: single-cell sequencing (PMID 30093597)
- NFATC1: single-cell sequencing (PMID 30093597)
- NFATC2 (nuclear factor of activated T cells 2): single-cell sequencing (PMID 30093597)
- NFATC2IP (nuclear factor of activated T cells 2 interacting protein): single-cell sequencing (PMID 30093597)
- NFATC3: single-cell sequencing (PMID 30093597)
- NFE2L2: single-cell sequencing (PMID 30093597)
- NFKB1: single-cell sequencing (PMID 30093597)
- NFKB2: single-cell sequencing (PMID 30093597)
- NFKBIA (NFKB inhibitor alpha): single-cell sequencing (PMID 30093597)
- NFKBIB: single-cell sequencing (PMID 30093597)
- NFKBID (NFKB inhibitor delta): single-cell sequencing (PMID 30093597)
- NFKBIE: single-cell sequencing (PMID 30093597)
- NFKBIZ: single-cell sequencing (PMID 30093597)
- NFU1: single-cell sequencing (PMID 30093597)
- NFYB (nuclear transcription factor Y subunit beta): single-cell sequencing (PMID 30093597)
- NGDN: single-cell sequencing (PMID 30093597)
- NGLY1: single-cell sequencing (PMID 30093597)
- NHERF1: single-cell sequencing (PMID 30093597)
- NHLRC3: single-cell sequencing (PMID 30093597)
- NHP2: single-cell sequencing (PMID 30093597)
- NHSL2: single-cell sequencing (PMID 30093597)
- NIBAN1: reported as FAM129A; single-cell sequencing (PMID 30093597)
- NIFK: single-cell sequencing (PMID 30093597)
- NIN: single-cell sequencing (PMID 30093597)
- NINJ1: single-cell sequencing (PMID 30093597)
- NIP7: single-cell sequencing (PMID 30093597)
- NIPAL3: single-cell sequencing (PMID 30093597)
- NIPBL: single-cell sequencing (PMID 30093597)
- NIT2: single-cell sequencing (PMID 30093597)
- NKAP: single-cell sequencing (PMID 30093597)
- NKG7: single-cell sequencing (PMID 30093597)
- NKTR: single-cell sequencing (PMID 30093597)
- NLRC3: single-cell sequencing (PMID 30093597)
- NLRP1: single-cell sequencing (PMID 30093597)
- NMB: single-cell sequencing (PMID 30093597)
- NMD3: single-cell sequencing (PMID 30093597)
- NME3: single-cell sequencing (PMID 30093597)
- NMI: single-cell sequencing (PMID 30093597)
- NMRAL1: single-cell sequencing (PMID 30093597)
- NMRK1: single-cell sequencing (PMID 30093597)
- NMT1: single-cell sequencing (PMID 30093597)
- NMT2: single-cell sequencing (PMID 30093597)
- NOA1: single-cell sequencing (PMID 30093597)
- NOB1: single-cell sequencing (PMID 30093597)
- NOC2L: single-cell sequencing (PMID 30093597)
- NOC3L: single-cell sequencing (PMID 30093597)
- NOC4L: single-cell sequencing (PMID 30093597)
- NOL11: single-cell sequencing (PMID 30093597)
- NOL7: single-cell sequencing (PMID 30093597)
- NOL9: single-cell sequencing (PMID 30093597)
- NOLC1: single-cell sequencing (PMID 30093597)
- NOMO3: single-cell sequencing (PMID 30093597)
- NONO (non-POU domain containing octamer binding): single-cell sequencing (PMID 30093597)
- NOP10: single-cell sequencing (PMID 30093597)
- NOP14: single-cell sequencing (PMID 30093597)
- NOP53 (NOP53 ribosome biogenesis factor): reported as GLTSCR2; single-cell sequencing (PMID 30093597)
- NOP56: single-cell sequencing (PMID 30093597)
- NOP58: single-cell sequencing (PMID 30093597)
- NOSIP: single-cell sequencing (PMID 30093597)
- NOTCH1: single-cell sequencing (PMID 30093597)
- NPAT: single-cell sequencing (PMID 30093597)
- NPC1: single-cell sequencing (PMID 30093597)
- NPIPB5 (nuclear pore complex interacting protein family member B5): single-cell sequencing (PMID 30093597)
- NPM1: single-cell sequencing (PMID 30093597)
- NPRL2: single-cell sequencing (PMID 30093597)
- NPRL3: single-cell sequencing (PMID 30093597)
- NR1D1: single-cell sequencing (PMID 30093597)
- NR1D2: single-cell sequencing (PMID 30093597)
- NR1H2: single-cell sequencing (PMID 30093597)
- NR3C1: single-cell sequencing (PMID 30093597)
- NR4A1: single-cell sequencing (PMID 30093597)
- NR4A1AS: single-cell sequencing (PMID 30093597)
- NR4A2: single-cell sequencing (PMID 30093597)
- NR4A3: single-cell sequencing (PMID 30093597)
- NRBF2: single-cell sequencing (PMID 30093597)
- NRDC: single-cell sequencing (PMID 30093597)
- NSA2: single-cell sequencing (PMID 30093597)
- NSD1: single-cell sequencing (PMID 30093597)
- NSD3: reported as WHSC1L1; single-cell sequencing (PMID 30093597)
- NSMCE1: single-cell sequencing (PMID 30093597)
- NSMCE2: single-cell sequencing (PMID 30093597)
- NSMCE3: single-cell sequencing (PMID 30093597)
- NSMCE4A: single-cell sequencing (PMID 30093597)
- NSRP1: single-cell sequencing (PMID 30093597)
- NSUN2: single-cell sequencing (PMID 30093597)
- NSUN4 (NOP2/Sun RNA methyltransferase 4): single-cell sequencing (PMID 30093597)
- NSUN6: single-cell sequencing (PMID 30093597)
- NT5C: single-cell sequencing (PMID 30093597)
- NT5C2: single-cell sequencing (PMID 30093597)
- NT5C3A: single-cell sequencing (PMID 30093597)
- NT5DC1: single-cell sequencing (PMID 30093597)
- NTAN1 (N-terminal asparagine amidase): single-cell sequencing (PMID 30093597)
- NTAQ1: reported as WDYHV1; single-cell sequencing (PMID 30093597)
- NTMT1: single-cell sequencing (PMID 30093597)
- NUB1: single-cell sequencing (PMID 30093597)
- NUBP2: single-cell sequencing (PMID 30093597)
- NUCB1: single-cell sequencing (PMID 30093597)
- NUCB2: single-cell sequencing (PMID 30093597)
- NUCKS1: single-cell sequencing (PMID 30093597)
- NUCLEOLIN: single-cell sequencing (PMID 30093597)
- NUDC: single-cell sequencing (PMID 30093597)
- NUDCD2: single-cell sequencing (PMID 30093597)
- NUDT16L1: single-cell sequencing (PMID 30093597)
- NUDT21: single-cell sequencing (PMID 30093597)
- NUDT22: single-cell sequencing (PMID 30093597)
- NUDT4 (nudix hydrolase 4): single-cell sequencing (PMID 30093597)
- NUDT5: single-cell sequencing (PMID 30093597)
- NUDT7: single-cell sequencing (PMID 30093597)
- NUDT8: single-cell sequencing (PMID 30093597)
- NUDT9: single-cell sequencing (PMID 30093597)
- NUF2: single-cell sequencing (PMID 30093597)
- NUFIP1: single-cell sequencing (PMID 30093597)
- NUMA1: single-cell sequencing (PMID 30093597)
- NUP107: single-cell sequencing (PMID 30093597)
- NUP133: single-cell sequencing (PMID 30093597)
- NUP153: single-cell sequencing (PMID 30093597)
- NUP160: single-cell sequencing (PMID 30093597)
- NUP210: single-cell sequencing (PMID 30093597)
- NUP35: single-cell sequencing (PMID 30093597)
- NUP37: single-cell sequencing (PMID 30093597)
- NUP43: single-cell sequencing (PMID 30093597)
- NUP54: single-cell sequencing (PMID 30093597)
- NUP88: single-cell sequencing (PMID 30093597)
- NUP93: single-cell sequencing (PMID 30093597)
- NUP98: single-cell sequencing (PMID 30093597)
- NUTF2: single-cell sequencing (PMID 30093597)
- NUTM2B-AS1: single-cell sequencing (PMID 30093597)
- NXF1: single-cell sequencing (PMID 30093597)
- NXPH4: single-cell sequencing (PMID 30093597)
- NXT1: single-cell sequencing (PMID 30093597)
- OARD1 (O-acyl-ADP-ribose deacylase 1): single-cell sequencing (PMID 30093597)
- OAT: single-cell sequencing (PMID 30093597)
- OAZ1: single-cell sequencing (PMID 30093597)
- OCEL1: single-cell sequencing (PMID 30093597)
- OCIAD1: single-cell sequencing (PMID 30093597)
- OCIAD2: single-cell sequencing (PMID 30093597)
- ODAD1: reported as CCDC114; single-cell sequencing (PMID 30093597)
- ODC1: single-cell sequencing (PMID 30093597)
- ODF2: single-cell sequencing (PMID 30093597)
- ODF2L: single-cell sequencing (PMID 30093597)
- OFD1: single-cell sequencing (PMID 30093597)
- OGA: reported as MGEA5; single-cell sequencing (PMID 30093597)
- OGFR: single-cell sequencing (PMID 30093597)
- OGG1: single-cell sequencing (PMID 30093597)
- OGT: single-cell sequencing (PMID 30093597)
- OLA1: single-cell sequencing (PMID 30093597)
- OLAH (oleoyl-ACP hydrolase): single-cell sequencing (PMID 30093597)
- OLFML3: single-cell sequencing (PMID 30093597)
- OMA1: single-cell sequencing (PMID 30093597)
- OPA1: single-cell sequencing (PMID 30093597)
- OPTN: single-cell sequencing (PMID 30093597)
- ORAI1: single-cell sequencing (PMID 30093597)
- ORAI2: single-cell sequencing (PMID 30093597)
- ORC4: single-cell sequencing (PMID 30093597)
- ORMDL1: single-cell sequencing (PMID 30093597)
- ORMDL3: single-cell sequencing (PMID 30093597)
- OS9: single-cell sequencing (PMID 30093597)
- OSBPL10: single-cell sequencing (PMID 30093597)
- OSBPL2: single-cell sequencing (PMID 30093597)
- OSBPL5: single-cell sequencing (PMID 30093597)
- OSBPL7 (oxysterol binding protein like 7): single-cell sequencing (PMID 30093597)
- OSBPL8: single-cell sequencing (PMID 30093597)
- OSER1: single-cell sequencing (PMID 30093597)
- OSER1-DT: reported as OSER1-AS1; single-cell sequencing (PMID 30093597)
- OSGEP: single-cell sequencing (PMID 30093597)
- OST4: single-cell sequencing (PMID 30093597)
- OSTC: single-cell sequencing (PMID 30093597)
- OSTF1: single-cell sequencing (PMID 30093597)
- OTUB1: single-cell sequencing (PMID 30093597)
- OTUD4: single-cell sequencing (PMID 30093597)
- OTUD5: single-cell sequencing (PMID 30093597)
- OTUD6B-AS1: single-cell sequencing (PMID 30093597)

Cell type: Natural killer T (NKT) cell, Fetal kidney
Cell Ontology: CL:0000623
Papers: Single-cell transcriptomes from human kidneys reveal the cellular identity of renal tumors. Science (New York, N.Y.) 2018 (PMID 30093597)
